Compound: TCMDC-125185
Species: Homo sapiens
Database: DGIdb

Targets (5):
- GMNN (geminin DNA replication inhibitor): DTC
- POLB (DNA polymerase beta): DTC
- ATXN2 (ataxin 2): DTC
- PTK2B (protein tyrosine kinase 2 beta): DTC
- POLH (DNA polymerase eta): DTC
